Organism: Homo sapiens
Source: GenCC gene-disease validity submissions

Genes (1):
- KIF1A (kinesin family member 1A): moderate (autosomal dominant, Ambry Genetics); strong (autosomal dominant, Labcorp Genetics (formerly Invitae)) PMID:32096284; definitive (autosomal dominant, G2P) PMID:21376300 PMID:25253658; strong (autosomal dominant, PanelApp Australia) PMID:21820098 PMID:28708278; 1 more

Disease: intellectual disability, autosomal dominant 9
Identifier: MONDO:0013656
